BH2 domain binding
Rattus norvegicus, Gene Ontology annotations

Binding to a BH2 protein domain, present in Bcl-2 family members. Proteins that act as inhibitors of apoptosis harbour at least three BH domains: BH1, BH2 and BH3; the BH1 and BH2 domains are found in all death antagonists of the Bcl-2 family but only in one class of death agonists.

Identifier: GO:0051433
Parent terms: is a BH domain binding
Aspect: molecular function
Evidence codes: IPI physical interaction

Genes annotated directly (1):
- Dnm1l (dynamin 1-like): enables, IPI with Bcl2l1 PMID:23792689
